# histone H4K20me1 reader activity

Organism: Drosophila melanogaster
Source: Gene Ontology annotations
Aspect: molecular function
Evidence codes: IDA direct assay; ISS sequence or structural similarity

A histone reader that recognizes a histone H4 monomethylated at lysine 20.

Genes annotated directly (3):
- Cap-D3 (Chromosome associated protein D3): enables, ISS
- Sfmbt (Scm-related gene containing four mbt domains): enables, IDA PMID:16618800; IDA PMID:19494831
- msl-3 (male-specific lethal 3): enables, IDA PMID:20943666

Identifier: GO:0140117
Parent terms: is a histone H4 reader activity
